# regulation of mitophagy

Organism: Sus scrofa
Source: Gene Ontology annotations
Aspect: biological process
Evidence codes: IEA electronic annotation

Any process that modulates the frequency, rate or extent of macromitophagy.

Genes annotated directly: involved in, IEA (8):
BNIP3L, CTTN, FBXW7, FGD4, FKBP8, GSK3A, PARL, SREBF1

Further genes annotated to more specific terms (20):
AMBRA1, ATP5IF1, CDC37, DELE1, EIF2AK1, GDF1, HDAC6, HK2, HTRA2, HTT, MUL1, PINK1, PPTC7, SLC25A4, SLC25A5, TOMM7, TSPO, UBE2A, USP30, VPS13C

Identifier: GO:1901524
Synonyms: regulation of macromitophagy
Parent terms: is a regulation of macroautophagy; is a regulation of autophagy of mitochondrion
Regulates: regulates mitophagy
Child terms with annotated genes: negative regulation of mitophagy (6); positive regulation of mitophagy (15); regulation of type 2 mitophagy (9)
